# response to parathyroid hormone

Organism: Homo sapiens
Source: Gene Ontology annotations
Aspect: biological process
Evidence codes: IEA electronic annotation; IMP mutant phenotype; ISS sequence or structural similarity

Any process that results in a change in state or activity of a cell or an organism (in terms of movement, secretion, enzyme production, gene expression, etc.) as a result of a parathyroid hormone stimulus.

Genes annotated directly (5):
- SLC34A1 (solute carrier family 34 member 1): involved in, IEA
- GNAS (GNAS complex locus): involved in, IMP PMID:22378814; IEA
- PTH (parathyroid hormone): involved in, IEA
- CITED1 (Cbp/p300 interacting transactivator with ED-rich tail 1): involved in, ISS; IEA
- ITGA2 (integrin subunit alpha 2): involved in, IEA

Further genes annotated to more specific terms (7):
SOST FOS KAT2B FGF23 PHEX SP7 MEF2C

Identifier: GO:0071107
Synonyms: response to parathyroid hormone stimulus
Parent terms: is a response to hormone
Child terms with annotated genes: cellular response to parathyroid hormone stimulus (8)
